# negative regulation of BMP signaling pathway

Organism: Homo sapiens
Source: Harmonizome dataset GO Biological Process Annotations 2025
Set type: biological process
Association: gene-biological process associations from curated gene annotations
Measurement: association by literature curation

Any process that stops, prevents, or reduces the frequency, rate or extent of the BMP signaling pathway. (Gene Ontology, GO_0030514)

Genes (46):
- BAMBI (BMP and activin membrane bound inhibitor)
- CAV1 (caveolin 1)
- CER1 (cerberus 1, DAN family BMP antagonist)
- CHRD (chordin)
- CHRDL1 (chordin like 1)
- CHRDL2 (chordin like 2)
- CRIM1 (cysteine rich transmembrane BMP regulator 1)
- DAND5 (DAN domain BMP antagonist family member 5)
- DLX1 (distal-less homeobox 1)
- ERFE (erythroferrone)
- FBN1 (fibrillin 1)
- FSTL3 (follistatin like 3)
- GDF3 (growth differentiation factor 3)
- GPR155 (G protein-coupled receptor 155)
- GREM1 (gremlin 1, DAN family BMP antagonist)
- GREM2 (gremlin 2, DAN family BMP antagonist)
- HIPK2 (homeodomain interacting protein kinase 2)
- HTRA3 (HtrA serine peptidase 3)
- LEMD3 (LEM domain containing 3)
- LINC02762 (long independently transcribed non-coding RNA 2762)
- LRP2 (LDL receptor related protein 2)
- MTMR4 (myotubularin related protein 4)
- NOG (noggin)
- NOTCH1 (notch receptor 1)
- PPARG (peroxisome proliferator activated receptor gamma)
- RBPMS2 (RNA binding protein, mRNA processing factor 2)
- SKI (SKI proto-oncogene)
- SKIL (SKI like proto-oncogene)
- SKOR1 (SKI family transcriptional corepressor 1)
- SKOR2 (SKI family transcriptional corepressor 2)
- SMAD6 (SMAD family member 6)
- SMAD7 (SMAD family member 7)
- SMURF1 (SMAD specific E3 ubiquitin protein ligase 1)
- SMURF2 (SMAD specific E3 ubiquitin protein ligase 2)
- SORL1 (sortilin related receptor 1)
- SOST (sclerostin)
- SOSTDC1 (sclerostin domain containing 1)
- SPART (spartin)
- TMEM53 (transmembrane protein 53)
- TNFAIP6 (TNF alpha induced protein 6)
- TRIM33 (tripartite motif containing 33)
- UBE2D1 (ubiquitin conjugating enzyme E2 D1)
- UBE2D3 (ubiquitin conjugating enzyme E2 D3)
- VWC2 (von Willebrand factor C domain containing 2)
- VWC2L (von Willebrand factor C domain containing 2 like)
- WNT1 (Wnt family member 1)

Link: http://amigo.geneontology.org/amigo/term/GO:0030514
